Set: small second pharyngeal arch
Species: Mus musculus (genes given as human orthologs)
Database: Harmonizome dataset MPO Gene-Phenotype Associations
Description: reduced size of the second branchial arch (Mammalian Phenotype Ontology, MP_0006344)
Link: http://www.informatics.jax.org/searches/Phat.cgi?id=MP:0006344
Set type: phenotype
Association: gene-phenotype associations from phenotyping studies of knockout mice
Measurement: association by various assays depending on phenotype

Genes (11):
- FGFR1 (fibroblast growth factor receptor 1)
- HOXA1 (homeobox A1)
- MAPK7 (mitogen-activated protein kinase 7)
- TBX1 (T-box transcription factor 1)
- EFNB2 (ephrin B2)
- FOXO1 (forkhead box O1)
- HIF1A (hypoxia inducible factor 1 subunit alpha)
- EDNRA (endothelin receptor type A)
- EDN1 (endothelin 1)
- CSNK2A1 (casein kinase 2 alpha 1)
- ITGB1 (integrin subunit beta 1)
